# BTB/POZ domain

Organism: Caenorhabditis elegans
Source: WormEnrichr library InterPro Domains 2019
Set type: genes whose proteins contain a domain or belong to a family

Genes (17):
kel-8, bath-42, bath-40, bath-45, bath-36, bath-34, mel-26, bath-38, cyk-7, kel-10, bath-47, bath-43, btb-14, bath-15, bath-41, egl-36, bath-39
